Organism: Homo sapiens
Source: Gene Ontology annotations
Aspect: biological process
Evidence codes: IEA electronic annotation

Genes annotated directly (1):
- HCRTR2 (hypocretin receptor 2): involved in, IEA

Further genes annotated to more specific terms (1):
PLN

GO term: circadian sleep/wake cycle process
A behavioral process involved in the cycle from wakefulness through an orderly succession of sleep states and stages that occurs on an approximately 24 hour rhythm.
Identifier: GO:0022410
Parent terms: is a circadian behavior; part of circadian sleep/wake cycle
Child terms with annotated genes: circadian sleep/wake cycle, sleep (1)
